Organism: Homo sapiens
Source: Probes & Drugs

Targets (4):
- FBXO3 (F-box protein 3): biochemical pActivity 4.7
- FTL (ferritin light chain): biochemical pActivity 5.25
- KMT2A (lysine methyltransferase 2A): biochemical pActivity 5.1
- MEN1 (menin 1): biochemical pActivity 5.1

Compound: PD227283
